Organism: Xenopus tropicalis
Source: Gene Ontology annotations
Aspect: cellular component
Evidence codes: IEA electronic annotation

Genes annotated directly: part of, IEA (5):
srp72, srp9, srp54, srp19, srp14

Further genes annotated to more specific terms (1):
srp68

GO term: signal recognition particle
A complex of protein and RNA which facilitates translocation of proteins across membranes.
Identifier: GO:0048500
Parent terms: is a ribonucleoprotein complex; part of cytoplasm
Child terms with annotated genes: signal recognition particle, endoplasmic reticulum targeting (6)
